Organism: Homo sapiens
Source: ChEA3 tissue library, ovary
Content: genes co-expressed with the factor in samples of this tissue

Co-expressed genes (300):
CCDC85B, RP11-178C3.1, NKX2-5, EVX1, TMPOP1, LACTBL1, C20orf141, PRSS21, ZNRF4, CDKN2A, GALR2, SPINK6, RASIP1, HES4, BHLHA9, LY6K, GAL, RPP25, MC5R, OR10AH1P, HAUS6P2, CTPS1, TGFBR3L, PKMYT1, PRDM12,
KRT82, KRT89P, LRRC26, CT83, XRCC6P1, EPHA2, GKN1, SNRPCP18, HPDL, CABP2, GPR62, RP11-641A6.5, SNRPCP1, KRT90P, XXBAC-BPG111L9.11, IRGC, PRR35, SEPHS2P1, TNFRSF12A, RP11-350O14.18, PODXL2, RP11-456N14.6, PXN, KLF1, CD274,
FOXC2, SAC3D1, KRT128P, PLP2, NT5C, KRT71, DBIL5P, DOHH, KRT85, FSTL3, CDK2, PAXX, AC073621.2, CTD-2139B15.1, CAMK2N2, RASD2, CHCHD10, PDF, PDXP, NICOL1, HAPLN2, RP11-462B18.3, RAET1G, RP1-102E24.9, ZCCHC13,
RP11-690C23.4, TSEN15P1, SH2D2A, OR10N1P, CDA, MPRIP, ANTKMT, SNX33P1, PSMC3IP, HCFC1R1, FLYWCH2, RP11-779O18.2, MICOS13, TMEM235, HTRA2, RP11-977G19.10, OR10S1, CGA, C1orf122, MYDGF, SF3A2, KRT73, SLC38A9, SNRPB, CTD-2319I12.9,
MZT2B, CLPP, CTNNA1P1, PRDM13, IL17B, CITED4, TRIM40, NPAS4, AMH, CTD-2319I12.3, EMC6, CCDC166, OR2AI1P, TBC1D3P6, C11orf86, RP11-339F13.2, AC016831.6, SMIM45, TIMP4, YDJC, RP11-775L16.1, B3GAT3P1, PHLDA2, RP11-192H23.4, PRSS57,
ADAT3, TMEM247, RP11-451H23.2, COMTD1, KRT86, PGM5P4, AC064853.3, RP11-641A6.8, LIMA1, CKB, IFIT1B, C9orf40, RP11-573D15.1, PRR22, NKX2-1, RPUSD3, CISD3, TSR3, PDLIM1P2, NANOS2, PPP1R35, CNFN, RP11-641D5.1, FHL2, RP11-226F19.1,
HCCS, RP11-20B24.3, MRPL4, RCC2P8, RP11-498M14.2, SIRT6, RP11-2C24.5, GSC2, CATSPERZ, KB-1042C11.1, IRX1P1, METTL15P3, AC004231.7, MAGEB3, SCAND1, PIN1, C15orf40, SLC22A14, NFKBIL1, PGP, ZYX, AFG2B, NDUFS6, EIF5A, GTF2F2P2,
OR8D4, GMNN, PRPS1, PA2G4, BHLHE23, RP11-94D20.1, HMG20B, CCNB1IP1P1, GPX4, VN2R9P, PRR23A, RPL26L1, LAGE3, RAP1GAP2, RP11-368M16.10, RBM3, MRPS24, AC090505.5, IL18, FNDC3CP, RPS15, RP11-203F10.1, LSM7, MACROD1, NPW,
RP11-84C10.1, SRP9P1, ASPHD1, PEMT, PUSL1, BARHL2, TUBG1, CS, CTC-479C5.6, RP1-172B20.6, RILP, F8A3, AHRR, SAPCD2P4, TMEM160, AK3P4, HNRNPAB, CSHL1, SNAI1P1, MTCO2P20, AP001331.1, TSPO, ATP5F1D, MRPL37, RP11-959F10.5,
UNG, CYP46A4P, TUSC1, MRPS18B, TENT5B, TFAMP1, KRTAP10-12, RP11-404P21.9, FDX2, BCL2L2-PABPN1, RP11-403B2.3, CDC7, DCUN1D5, TK1, RCC1, HAGHL, DUT, DNLZ, GABRA5, RP1-215K18.4, CLEC20A, GLP2R, PELP1, BEST2, OVCA2,
CCDC86, RAD18, RP11-348M3.2, HMGN1P3, TIMM13, SOX1, HCRT, OR5S1P, RPRML, RP11-466H18.1, CTU1, PCSK1N, DYNC2I2, RPL27, IFNA2, TRIR, IL20, PPDPFL, PFDN6, GVINP2, TMA16P1, NUDC, TULP2, RP11-758I14.2, CPLX1,
PSME3, IGLL4P, FAM131C, NDUFB11, HMGA1P5, CSH1, TRAP1, RPA1, CSH2, RP11-82H13.2, MYL6P1, CFD, NCAPG2, RP11-278L15.3, FXR2, COCH, IER5, KRT127P, LKAAEAR1, IFNA12P, SIGMAR1, PRTN3, CENPH, YBX1P5, H2AJ

Transcription factor: OTP (orthopedia homeobox)
